Relations of Homo sapiens VCAN in MSigDB transcription factor motif sets, through Pathway Commons

VCAN has its expression controlled by CEBPB; E2F1; E2F4; FOXF2; GCM1; LEF1; MAZ; PAX4; RB1; SP1; TCF3; TFDP1; TFDP2; VDR.